# RPMI7951_SKIN

Organism: Homo sapiens
Source: Harmonizome dataset CCLE Cell Line Proteomics
Set type: cell line
Association: gene-cell line associations by differential expression of genes across cell lines
Measurement: protein expression by mass spectrometry

Melanoma cell line (Cancer Cell Line Encyclopedia)

Genes (322):
QTRT2, TMEM63A, GFRA1, SYT7, AP5Z1, SCARB1, NAA40, WDR37, NDUFA8, HEATR6, ALPL, ITPRIPL2, AMOTL2, NECAP1, R3HDM2, PRELID3B, AKAP17A, POLR1D, AGGF1, PAXX, BRD8, CZIB, PPT1, CIB1, LRIF1,
ZCRB1, UBIAD1, NME1, KGD4, MAP4K2, STX7, PLEC, PIN1, LAMTOR5, FAHD1, BICRA, APH1A, AGO1, HAUS7, OGT, NIPAL1, TAPBPL, DDB2, TMEM184C, NUDCD2, GBF1, GPAA1, TMEM184B, EXOSC4, BAZ2B,
GPN1, TIAM2, TMEM135, MTX1, ERO1B, TCOF1, PLEKHG3, IMMP1L, PHLDB3, HNRNPUL1, ARV1, MAML1, PDE5A, GPSM2, CDC45, PPP2CB, NUP54, ZBTB4, L3MBTL2, RMND5A, DOLPP1, EIF2B3, SLC43A3, NCKAP5L, H2AC21,
SPCS1, RBM22, KIF4A, TFRC, STRN4, ACTB, LGALSL, DENND2B, VPS37C, RPL19, ACTR2, PON3, UBR4, NDUFV3, RPIA, UXS1, CSNK2B, RFX7, MARK1, DSG2, PHB2, MED17, ANGEL1, GID4, CUEDC1,
ACAD10, DCDC1, PPP1R13B, RPL4, CARHSP1, DOCK7, SECISBP2, AIRIM, SRBD1, HIF1AN, NDUFB5, GSTZ1, CEP128, EIF5, TMEM167A, ANO6, NDFIP1, PALM, TBC1D20, CCDC117, HDAC5, C2CD5, GRHL2, DDX41, PPP6C,
SESTD1, SAMD4A, EEFSEC, G6PD, TMEM62, TMOD2, HEG1, HNRNPUL2, ORC2, MRPL49, PMEL, MAGEA2, IGHM, COMMD2, RB1CC1, CHMP1B, LSM14B, H3-3A, SPEN, USO1, OGFOD3, COLGALT1, COLEC12, AFAP1L2, EXO1,
TECPR2, SLC17A5, PITPNM1, PLOD2, RCAN1, RNF166, TEFM, MRPL14, CDC42BPG, MPRIP, CRIP1, MTG2, CHORDC1, NUDT9, LRPAP1, EPPK1, TSPAN1, PYGO2, KRT79, ATP2A2, CREB3L2, CNDP2, HIBADH, PDIA6, LRSAM1,
CREG1, SNCB, NEIL2, ANKRD49, MAU2, SLC25A32, SEPTIN6, TIMMDC1, GEMIN2, IDH3G, TPP1, ZNF668, ZFHX4, MAP2, CDH17, CHCHD6, FHIT, BCCIP, JAG1, CCDC43, CDKL5, FPGS, SHKBP1, METTL5, CDAN1,
SLC5A6, BTF3L4, CNTN1, SDF4, CDK19, TFIP11, UBP1, SLC37A2, PXN, FLYWCH1, BRD4, B3GALT6, STXBP5, SIRT5, DACH1, TP63, SELENOK, DCLK3, PYGL, CXXC1, ARHGEF1, SETD1A, QDPR, TRMT1, NBN,
ZRSR2, PRRC2A, ATAD5, N4BP3, AP1B1, TTC33, SCAMP1, SLC6A9, TNRC6A, ZC3HAV1, NCOR1, DIAPH1, PLIN3, PIP5K1A, MAVS, PM20D2, DNM1L, PRMT5, HLA-F, CGAS, KDM2A, SIAH1, PAFAH1B2, FCSK, EPHB3,
ZNF414, RPL17, WDR82, ERCC6, RPS9, SF3B3, U2SURP, DHX16, DNAJB2, CD274, AHCTF1, ANXA7, RNF139, SLC7A5, ERLIN2, MCM2, ECPAS, GLG1, RAP1GAP2, SPIN4, CHRAC1, SSH3, TBC1D17, IFIT2, GFUS,
SYNPO, ATP5MG, SNRPE, ELMO3, TMX3, NXF1, NUP58, F11R, KCNN4, MRPS18A, AKR7A2, POU3F3, SLC35A3, TASP1, RNF213, SMC1B, DNAH5, UBE2A, LXN, MLX, ALB, SHARPIN, COL4A5, METTL9, FSD1,
CNTNAP1, ANKRD28, PLCB3, RNASEH2B, TSEN34, MRM3, MOCS1, PDIA5, TTC17, DCAF11, HMGN5, CDH1, RPA1, YBEY, MRPL24, MRPL19, NBEAL2, POLR2L, THRAP3, MISP, ATF2, CDPF1

Link: https://depmap.org/portal/cell_line/RPMI7951_SKIN
